Organism: Homo sapiens
Source: PanglaoDB
Organ: Epithelium
Germ layer: Mesoderm

Canonical markers (4):
- FRAS1 (Fraser extracellular matrix complex subunit 1)
- LRRN4 (leucine rich repeat neuronal 4)
- MSLN (mesothelin)
- RSPO1 (R-spondin 1)

Other markers (49):
MUC16 PKHD1L1 FBXO33 KRT6A WT1 FGF1 DES GBP2 HAS2 COBLL1 KCNAB1 KRT7 SULF1 LGALS7 BCL3 ME2 THBD ST3GAL1 ME1 FMOD NPR1 KRT5 ACKR3 MEDAG CALB2
MIR22HG DPP4 IL17RE GSTA3 ANO1 RASL11A FLNC FMO2 CRLS1 DUSP5 EFEMP1 CDH1 OSR1 AR PCSK6 RARRES2 PTGS2 C2 ADGRD1 CDON LOX RND1 FZD1 TWSG1

Cell type: Mesothelial cells
